ether hydrolase activity
Canis lupus familiaris, Gene Ontology annotations

Catalysis of the hydrolysis of an ether bond, -O-.

Identifier: GO:0016803
Parent terms: is a hydrolase activity, acting on ether bonds
Child terms with annotated genes: epoxide hydrolase activity (5); leukotriene-A4 hydrolase activity (1); cholesterol-5,6-oxide hydrolase activity (1); alkenylglycerophosphocholine hydrolase activity (2)
Aspect: molecular function
Evidence codes: IEA electronic annotation

Genes annotated directly (1):
- EPHX1 (epoxide hydrolase 1): enables, IEA

Further genes annotated to more specific terms (7):
- DHCR7 (7-dehydrocholesterol reductase)
- EPHX2 (epoxide hydrolase 2)
- EPHX3 (epoxide hydrolase 3)
- EPHX4 (epoxide hydrolase 4)
- LTA4H (leukotriene A4 hydrolase)
- TMEM86A (transmembrane protein 86A)
- TMEM86B (transmembrane protein 86B)
